microRNA set: AC002127.4
Species: Homo sapiens
Database: miEAA, NPInter mature

microRNAs (1):
hsa-miR-106a-3p
